Spermidine-8-14C trihydrochloride
Homo sapiens, DSigDB

Evidence: PubChem bioassay activity

Targets (3):
- CHRM5 (cholinergic receptor muscarinic 5)
- PLA2G7 (phospholipase A2 group VII)
- CHRM1 (cholinergic receptor muscarinic 1)
